Transcription factor: SON (SON DNA and RNA binding protein)
Species: Homo sapiens
Database: ChEA3 tissue library, heart
Content: genes co-expressed with the factor in samples of this tissue

Co-expressed genes (300):
GIGYF2, TNRC6A, NCOR1, NCBP3, NR2C2, ZNF507, KANSL1, ZNF532, KMT2E, ZNF318, FOXJ3, NSD3, ZNF587, USP8, ZNF445, KAT6B, EMSY, ANKRD17, BTBD7, NKTR, LATS1, RBM33, ASXL2, GPATCH8, ZSCAN30,
RBM28, RPRD2, CHD2, MDM4, RBSN, MARCHF6, SYNRG, SPG11, TMED8, RUFY3, CCNT2, KRIT1, SEC24B, NIPBL, HERC2, EPC2, UBN2, MRTFB, ZKSCAN8, ZNF776, BRD10, RBM26, NPHP3, USP7, LMBR1,
MLLT10, ZNF623, LONP2, SPTAN1, DDX6, TTC28, AGO3, PRDM2, ALG9, RREB1, OGT, ZNF548, CHD6, RPL32P3, ERC1, KMT5B, ELF2, ZCCHC14, GPATCH2L, MIA3, AKAP11, SMC5, ZNF721, CAPN7, ANKFY1,
FAM193A, UVSSA, UBXN7, UBE4A, SENP5, SOS1, DICER1, BOD1L1, ICE1, SETD2, EPC1, MSL2, GPALPP1, TTC17, MTOR, BICRAL, BDP1, SUDS3, ARL10, ZNF621, PHACTR4, ABI2, CDK13, OTULIN, RAD50,
SPTBN1, DENND11, ARFGEF1, XIAP, ZNF37BP, POGK, ULK2, LRCH1, RAPGEF2, MKLN1, ZNF33A, ZNF606, BAZ1B, TCEANC2, DDHD1, ZNF207, FAM120B, N4BP1, SCAF8, TNKS, ATF7IP, ARID4B, TNRC6B, SOCS7, ZFR,
ANGEL2, ASH1L, YIPF6, NUP153, MPDZ, TUT4, ICE2, MAP3K2, CDK5RAP2, PHC3, OGA, ZNF480, NCOA2, BMPR1A, USP6NL, ZNF431, NUP98, EIF4EBP2, TRMT10B, CEP43, RSF1, AHCTF1, TFDP2, SPEN, CNOT4,
GK5, SP1, VPS54, AFF1, SCAF11, RAD54L2, GON4L, DYRK1A, LRRC57, RBMS1, MTPAP, ERCC6L2, HECTD1, HIPK1, FMR1, ATXN2, SZT2, ZNF426, PRPF8, OTUD3, TNRC6C, ETV3, TLK2, CACUL1, PDE12,
TMEM33, KDM3B, WDFY2, RNF111, INPP4A, FBXW2, PPP4R3A, MED1, KLHDC10, PJA2, HTT, DDX17, MYSM1, DMTF1, THUMPD1, ARHGAP32, MTO1, CTNND1, MSI2, ZFYVE16, CRYZL1, SLK, TEAD1, STK3, WDFY3,
PRP4K, ZNF562, ANKRD26, SECISBP2, MED17, RBAK, PCDHGB7, MTR, ZBTB1, INO80D, U2SURP, C8orf44, ATP9A, ARFGEF2, PDS5B, SPIN1, INTS3, ZNF236, MIDEAS, NUFIP2, MCM3AP, ARMC8, KIF3A, ATF2, CHD9,
ZNF708, CHD8, ZNF549, GATAD2B, TJP1, GARRE1, PDZD8, PBX1, MTRFR, CDKL5, AGFG1, ZKSCAN3, ZBTB25, PAN3, PRDM10, PWWP2A, CEP104, CEP95, ZNF780B, KIAA1143, ATAD2B, KBTBD2, LUZP1, NOL9, ZFX,
SH3YL1, MAGI1, DNAJC16, AEBP2, FAM120C, FBXW11, MCPH1, MED28, RSPH3, EIF4G2, WASH5P, TBC1D5, WDR20, ARHGEF7, MAPK8, ZNF333, HELB, GCFC2, SECISBP2L, JMJD1C, KIF1B, PIK3R4, RANBP2, ZNF827, NCOA6,
ZNF268, KIF21A, ZNF17, VEZF1, ZSCAN25, DIDO1, PIK3C3, TMEM192, ITCH, SLC12A6, FBXO21, DHX8, CBFA2T2, NCBP1, HOOK3, NSUN4, ZDHHC17, MBD5, SYNJ1, BBX, GUF1, RNF38, ZNF841, NEK1, TUBGCP4
